Phenotype: abnormal sour taste sensitivity
Species: Mus musculus
Database: Mouse Genome Informatics, Mammalian Phenotype annotations of single-gene genotypes
Description: changes in the ability to perceive a particular flavor or suggestion of something sour by the chemoreceptors of the gustatory system
Identifier: MP:0004211
Parent terms: is a abnormal taste sensitivity

Genes whose perturbation gives this phenotype (1):
- Trpm5 (transient receptor potential cation channel, subfamily M, member 5): Trpm5<tm1Sdmk>/Trpm5<tm1Sdmk> PMID:16355226
